Gene set: MP_INCREASED_TUMOR_NECROSIS_FACTOR_SECRETION
Species: Mus musculus
Database: MSigDB 2026.2.Mm, Mammalian Phenotype Ontology
Description: increase in the production or release of a serum glycoprotein produced by activated macrophages and NK cells and involved in initiating local inflammatory responses, particularly by its action on the endothelium of local blood vessels; its actions result in increased vascular permeability and induction of expression of adhesion molecules on the endothelium
Exact source: MP:0008560

Members (119):
- 1700016L21Rik (RIKEN cDNA 1700016L21 gene)
- Abcg1 (ATP binding cassette subfamily G member 1)
- Adora2b (adenosine A2b receptor)
- Adrb2 (adrenergic receptor, beta 2)
- Aim2 (absent in melanoma 2)
- Aire (autoimmune regulator)
- Apoe (apolipoprotein E)
- Arhgap17 (Rho GTPase activating protein 17)
- Arrb2 (arrestin, beta 2)
- Ash1l (ASH1 like histone lysine methyltransferase)
- B2m (beta-2 microglobulin)
- B3gnt2 (UDP-GlcNAc:betaGal beta-1,3-N-acetylglucosaminyltransferase 2)
- B3gnt6 (UDP-GlcNAc:betaGal beta-1,3-N-acetylglucosaminyltransferase 6)
- Bpifa1 (BPI fold containing family A, member 1)
- C1qtnf4 (C1q and tumor necrosis factor related protein 4)
- Cblb (Cbl proto-oncogene b)
- Ccr1 (C-C motif chemokine receptor 1)
- Ccr2 (C-C motif chemokine receptor 2)
- Ccr4 (C-C motif chemokine receptor 4)
- Cd200r1 (CD200 receptor 1)
- Cd274 (CD274 antigen)
- Cd300a (CD300A molecule)
- Cd44 (CD44 antigen)
- Clec12a (C-type lectin domain family 12, member a)
- Clec4d (C-type lectin domain family 4, member d)
- Clec4n (C-type lectin domain family 4, member n)
- Ddx46 (DEAD box helicase 46)
- Dmd (dystrophin, muscular dystrophy)
- Dpp3 (dipeptidylpeptidase 3)
- Dusp1 (dual specificity phosphatase 1)
- Dusp10 (dual specificity phosphatase 10)
- Dusp4 (dual specificity phosphatase 4)
- Ebf1 (early B cell factor 1)
- Fam76b (family with sequence similarity 76, member B)
- Fos (Fos proto-oncogene, AP-1 transcription factor subunit)
- Fyn (Fyn proto-oncogene, Src family tyrosine kinase)
- Gfi1 (growth factor independent 1 transcription repressor)
- Gnai2 (G protein subunit alpha i2)
- Gpr108 (G protein-coupled receptor 108)
- Gpr34 (G protein-coupled receptor 34)
- Grn (granulin)
- Gstcd (glutathione S-transferase, C-terminal domain containing)
- Gstt2 (glutathione S-transferase, theta 2)
- Hif1a (hypoxia inducible factor 1, alpha subunit)
- Hsf1 (heat shock factor 1)
- Ido1 (indoleamine 2,3-dioxygenase 1)
- Ifnb1 (interferon beta 1, fibroblast)
- Ifngr1 (interferon gamma receptor 1)
- Il17b (interleukin 17B)
- Il19 (interleukin 19)
- Inpp5d (inositol polyphosphate-5-phosphatase D)
- Irak3 (interleukin-1 receptor-associated kinase 3)
- Klrc1 (killer cell lectin-like receptor subfamily C, member 1)
- Lgals3 (lectin, galactose binding, soluble 3)
- Lgals3bp (lectin, galactoside-binding, soluble, 3 binding protein)
- Lpar2 (lysophosphatidic acid receptor 2)
- Map4k1 (mitogen-activated protein kinase kinase kinase kinase 1)
- Mertk (MER proto-oncogene tyrosine kinase)
- Mgat5 (mannoside acetylglucosaminyltransferase 5)
- Mir146 (microRNA 146)
- Mir425 (microRNA 425)
- Mmp28 (matrix metallopeptidase 28 (epilysin))
- Muc2 (mucin 2)
- N4bp1 (NEDD4 binding protein 1)
- Nckap1l (NCK associated protein 1 like)
- Ncoa3 (nuclear receptor coactivator 3)
- Nfil3 (nuclear factor, interleukin 3, regulated)
- Nfkb2 (nuclear factor of kappa light polypeptide gene enhancer in B cells 2, p49/p100)
- Nlrc3 (NLR family, CARD domain containing 3)
- Nlrp1a (NLR family, pyrin domain containing 1A)
- Nucb2 (nucleobindin 2)
- Pbk (PDZ binding kinase)
- Pik3cg (phosphatidylinositol-4,5-bisphosphate 3-kinase catalytic subunit gamma)
- Pomc (pro-opiomelanocortin-alpha)
- Prdx5 (peroxiredoxin 5)
- Prf1 (perforin 1 (pore forming protein))
- Ptgs2 (prostaglandin-endoperoxide synthase 2)
- Ptpn2 (protein tyrosine phosphatase, non-receptor type 2)
- Pycard (PYD and CARD domain containing)
- Rabgef1 (RAB guanine nucleotide exchange factor (GEF) 1)
- Rc3h2 (ring finger and CCCH-type zinc finger domains 2)
- Rhbdd1 (rhomboid domain containing 1)
- Rnf122 (ring finger protein 122)
- Rnf20 (ring finger protein 20)
- Serpinb1a (serine (or cysteine) peptidase inhibitor, clade B, member 1a)
- Sh3bp2 (SH3-domain binding protein 2)
- Sit1 (suppression inducing transmembrane adaptor 1)
- Slc37a2 (solute carrier family 37 (glycerol-3-phosphate transporter), member 2)
- Slc5a2 (solute carrier family 5 (sodium/glucose cotransporter), member 2)
- Smcr8 (Smith-Magenis syndrome chromosome region, candidate 8 homolog (human))
- Socs2 (suppressor of cytokine signaling 2)
- Sod1 (superoxide dismutase 1, soluble)
- Sod3 (superoxide dismutase 3, extracellular)
- Sstr4 (somatostatin receptor 4)
- Stk17b (serine/threonine kinase 17b (apoptosis-inducing))
- Stk38 (serine/threonine kinase 38)
- Stx11 (syntaxin 11)
- Syk (spleen tyrosine kinase)
- Tank (TRAF family member-associated Nf-kappa B activator)
- Tax1bp1 (Tax1 (human T cell leukemia virus type I) binding protein 1)
- Tbk1 (TANK-binding kinase 1)
- Timd2 (T cell immunoglobulin and mucin domain containing 2)
- Timd4 (T cell immunoglobulin and mucin domain containing 4)
- Timp3 (tissue inhibitor of metalloproteinase 3)
- Tmem106a (transmembrane protein 106A)
- Tnf (tumor necrosis factor)
- Tnfaip8l2 (tumor necrosis factor, alpha-induced protein 8-like 2)
- Tnfrsf10b (tumor necrosis factor receptor superfamily, member 10b)
- Tnip1 (TNFAIP3 interacting protein 1)
- Trafd1 (TRAF type zinc finger domain containing 1)
- Treml1 (triggering receptor expressed on myeloid cells-like 1)
- Trim27 (tripartite motif-containing 27)
- Trim8 (tripartite motif-containing 8)
- Trpv1 (transient receptor potential cation channel, subfamily V, member 1)
- Uaca (uveal autoantigen with coiled-coil domains and ankyrin repeats)
- Unc93b1 (unc-93 homolog B1, TLR signaling regulator)
- Usp13 (ubiquitin specific peptidase 13 (isopeptidase T-3))
- Wdr41 (WD repeat domain 41)
- Zc3h12a (zinc finger CCCH type containing 12A)
